regulation of defense response to virus (GO:0050688)
Mus musculus, miEAA, GO Annotations indirect mature

microRNAs (12):
- mmu-miR-1199-5p
- mmu-miR-15a-5p
- mmu-miR-301b-3p
- mmu-miR-3059-5p
- mmu-miR-3069-3p
- mmu-miR-3093-3p
- mmu-miR-3095-3p
- mmu-miR-34b-5p
- mmu-miR-425-5p
- mmu-miR-541-5p
- mmu-miR-7b-5p
- mmu-miR-9-5p
